Organism: Homo sapiens
Source: DisGeNET, all sources
Class: Disease or Syndrome

Score 0.3 or more (11):
- TPP1 (tripeptidyl peptidase 1)
- CLN3 (CLN3 lysosomal/endosomal transmembrane protein, battenin)
- CLN6 (CLN6 transmembrane ER protein)
- CLN5 (CLN5 lysosomal BMP synthase)
- CLN8 (CLN8 transmembrane ER and ERGIC protein)
- PPT1 (palmitoyl-protein thioesterase 1)
- ATP13A2 (ATPase cation transporting 13A2)
- MFSD8 (major facilitator superfamily domain containing 8)
- KCTD7 (potassium channel tetramerization domain containing 7)
- ARSG (arylsulfatase G)
- CTSD (cathepsin D)

Score 0.1 to 0.3 (6):
PPT2 CLCN3 CLCN6 DNAJC5 GRN FBXL3

Score below 0.1, mostly text-mined (34):
- NUCLEOLIN (nucleolin multifunctional protein)
- ATP5MC1 (ATP synthase membrane subunit c locus 1)
- CTSF (cathepsin F)
- TARDBP (TAR DNA binding protein)
- CAPN3 (calpain 3)
- PSAP (prosaposin)
- CLN9 (ceroid-lipofuscinosis, neuronal 9)
- AGER (advanced glycosylation end-product specific receptor)
- APP (amyloid beta precursor protein)
- CALD1 (caldesmon 1)
- DPYSL2 (dihydropyrimidinase like 2)
- GAD1 (glutamate decarboxylase 1)
- GAD2 (glutamate decarboxylase 2)
- KCNMA1 (potassium calcium-activated channel subfamily M alpha 1)
- LGALS1 (galectin 1)
- MAS1 (MAS1 proto-oncogene, G protein-coupled receptor)
- MECP2 (methyl-CpG binding protein 2)
- TRPM1 (transient receptor potential cation channel subfamily M member 1)
- PKD1 (polycystin 1, transient receptor potential channel interacting)
- POLG (DNA polymerase gamma, catalytic subunit)
- POU4F1 (POU class 4 homeobox 1)
- PPP5C (protein phosphatase 5 catalytic subunit)
- MAPK13 (mitogen-activated protein kinase 13)
- SNCA (synuclein alpha)
- SOD2 (superoxide dismutase 2)
- TAC1 (tachykinin precursor 1)
- SLC39A7 (solute carrier family 39 member 7)
- TFEB (transcription factor EB)
- CPQ (carboxypeptidase Q)
- TMEM106B (transmembrane protein 106B)
- TBCK (TBC1 domain containing kinase)
- ZDHHC15 (zDHHC palmitoyltransferase 15)
- CAPN8 (calpain 8)
- PRCD (photoreceptor disc component)

Disease: Neuronal Ceroid-Lipofuscinoses
UMLS: C0027877
